Organism: Danio rerio
Source: ZFIN single-gene phenotypes, by affected structure or process
Aspect: zebrafish anatomy

Genes whose perturbation gives this phenotype (19):
- gcm2 (GCM transcription factor 2): (decreased amount) WT + MO4-gcm2 ZDB-PUB-110823-31
- asic4b (acid sensing ion channel subunit family member 4b): (decreased amount) WT + MO1-asic4b ZDB-PUB-180622-14
- esrra (estrogen related receptor alpha): (decreased amount) AB + MO5-esrra ZDB-PUB-160226-5; (proton transmembrane transporter activity decreased efficacy) AB + MO5-esrra ZDB-PUB-160226-5
- rhbg (Rh family B glycoprotein): (flux) AB + MO2-rhbg ZDB-PUB-130425-5
- mib1 (MIB E3 ubiquitin protein ligase 1): (increased amount) mib1<ta52b/ta52b> ZDB-PUB-070625-18
- stc1l (stanniocalcin 1, like): (increased amount) WT + MO1-stc1l ZDB-PUB-150107-2
- slc12a10.2 (solute carrier family 12 member 10, tandem duplicate 2): (increased amount) AB + MO1-slc12a10.2 ZDB-PUB-130830-12
- mafba (MAF bZIP transcription factor Ba): (decreased amount) mafba<hzu17/hzu17> ZDB-PUB-211129-55; (apoptotic process increased rate) mafba<hzu17/hzu17> ZDB-PUB-211129-55
- aqp1a.1 (aquaporin 1 (Colton blood group) a, tandem duplicate 1): (proton export across plasma membrane decreased process quality) AB + MO1-aqp1a.1 ZDB-PUB-150820-2
- oxt (oxytocin): (decreased amount) AB + MO1-oxt ZDB-PUB-101201-14
- foxi3b (forkhead box I3b): (absent) WT + MO5-foxi3b ZDB-PUB-070625-18
- nr3c1 (nuclear receptor subfamily 3, group C, member 1 (glucocorticoid receptor)): (decreased amount) WT + MO2-nr3c1 ZDB-PUB-131218-2; (decreased amount) WT + MO1-nr3c1 ZDB-PUB-131218-2
- ednraa (endothelin receptor type Aa): (regulation of pH process quality) WT + MO3-ednraa ZDB-PUB-140318-8; (proton transmembrane transport rate) WT + MO3-ednraa ZDB-PUB-140318-8; (proton transmembrane transport decreased rate) WT + MO3-ednraa ZDB-PUB-140318-8
- trpv4 (transient receptor potential cation channel, subfamily V, member 4): (decreased accumulation yolk syncytial layer integument) AB + MO3-trpv4 ZDB-PUB-200225-21; (decreased amount) AB + MO3-trpv4 ZDB-PUB-200225-21; (acid secretion decreased occurrence) AB + MO3-trpv4 ZDB-PUB-200225-21
- notch1a (notch receptor 1a): (increased amount) notch1a<tp37/tp37> ZDB-PUB-070625-18
- atp6v1aa (ATPase H+ transporting V1 subunit Aa): (flux) AB + MO1-atp6v1aa ZDB-PUB-130425-5; (decreased amount) WT + MO1-atp6v1aa ZDB-PUB-200208-3
- foxi3a (forkhead box I3a): (absent) WT + MO6-foxi3a ZDB-PUB-070625-18
- rhcgb (Rh family C glycoprotein b): (flux) AB + MO1-rhcgb ZDB-PUB-130425-5
- slc2a13b (solute carrier family 2 member 13b): (decreased functionality) WT + MO1-slc2a13b ZDB-PUB-101209-8

Phenotype: vH ionocyte
Integument ionocyte rich in vacuolar-type H+ ATPase and carbonic anhydrase.
Identifier: ZFA:0005327
Parent terms: is a integument ionocyte; part of integument
